negative regulation of cellular response to hypoxia
Drosophila melanogaster, Gene Ontology annotations

Any process that stops, prevents or reduces the frequency, rate or extent of cellular response to hypoxia.

Identifier: GO:1900038
Synonyms: down regulation of cellular response to hypoxic stress; down regulation of cellular response to lowered oxygen tension; down-regulation of cellular response to hypoxic stress; down-regulation of cellular response to lowered oxygen tension; downregulation of cellular response to hypoxic stress; downregulation of cellular response to lowered oxygen tension
Parent terms: is a negative regulation of cellular process; is a negative regulation of response to stimulus; is a regulation of cellular response to hypoxia
Regulates: negatively regulates cellular response to hypoxia
Aspect: biological process
Evidence codes: IMP mutant phenotype

Genes annotated directly (1):
- ago (archipelago): involved in, IMP PMID:23459416
